# abnormal alimentary system

Organism: Xenopus laevis
Source: Xenbase phenotype annotations

Abnormality of alimentary system.

Genes whose perturbation gives this phenotype (2):
- celf1.L (CUGBP Elav-like family member 1 L homeolog): morpholino injection PMID:27144987
- celf1.S (CUGBP Elav-like family member 1 S homeolog): morpholino injection PMID:27144987

Identifier: XPO:0100152
Synonyms: abnormality of alimentary system
